Clorobiocin
Homo sapiens, Probes & Drugs

Targets (7):
- POLB (DNA polymerase beta): biochemical pActivity 4.35
- NPSR1 (neuropeptide S receptor 1): biochemical pActivity 5.0
- GALE (UDP-galactose-4-epimerase): biochemical pActivity 5.3
- RECQL (RecQ like helicase): biochemical pActivity 4.45
- MAPT (microtubule associated protein tau): biochemical pActivity 4.62
- PTPN11 (protein tyrosine phosphatase non-receptor type 11): biochemical pActivity 6.0
- ERVW-1 (endogenous retrovirus group W member 1, envelope): biochemical pActivity 4.89
